isoprenoid diphosphate phosphatase activity
Rattus norvegicus, Gene Ontology annotations

Catalysis of the dephosphorylation of isoprenoid diphosphates.

Identifier: GO:0106405
Parent terms: is a pyrophosphatase activity
Child terms with annotated genes: polyprenyl diphosphate phosphatase activity (4)
Aspect: molecular function
Evidence codes: IEA electronic annotation; ISO sequence orthology; ISS sequence or structural similarity

Genes annotated directly (3):
- Nudt15 (nudix hydrolase 15): enables, ISO
- Nudt18 (nudix hydrolase 18): enables, ISS; IEA; ISO
- Plpp6 (phospholipid phosphatase 6): enables, ISO

Further genes annotated to more specific terms (1):
- Dolpp1 (dolichyldiphosphatase 1)
